# protein localization to nuclear envelope

Organism: Homo sapiens
Source: Harmonizome dataset GO Biological Process Annotations 2023
Set type: biological process
Association: gene-biological process associations from curated gene annotations
Measurement: association by literature curation

A process in which a protein is transported to, or maintained at, a location within a nuclear envelope. (Gene Ontology, GO_0090435)

Genes (10):
- NUP54 (nucleoporin 54)
- TMEM147 (transmembrane protein 147)
- LMNB1 (lamin B1)
- LMNA (lamin A/C)
- TOR1AIP2 (torsin 1A interacting protein 2)
- INTS13 (integrator complex subunit 13)
- NUTF2 (nuclear transport factor 2)
- PLK1 (polo like kinase 1)
- NUP155 (nucleoporin 155)
- LMNB2 (lamin B2)

Link: http://amigo.geneontology.org/amigo/term/GO_0090435
